Organism: Homo sapiens
Source: DisGeNET, curated associations
Class: Neoplastic Process

Associated genes (12):
- AKT1 (AKT serine/threonine kinase 1): score 0.30; CTD; 1 papers
- ALAD (aminolevulinate dehydratase): score 0.30; CTD; 1 papers
- CST3 (cystatin C): score 0.30; CTD; 1 papers
- CSTB (cystatin B): score 0.30; CTD; 1 papers
- CTSL (cathepsin L): score 0.30; CTD; 1 papers
- HES1 (hes family bHLH transcription factor 1): score 0.30; CTD; 1 papers
- NF2 (NF2, moesin-ezrin-radixin like (MERLIN) tumor suppressor): score 0.30; CTD; 1 papers
- PGR (progesterone receptor): score 0.30; CTD; 3 papers
- PTEN (phosphatase and tensin homolog): score 0.30; CTD; 1 papers
- SMO (smoothened, frizzled class receptor): score 0.30; CTD; 1 papers
- MLLT10 (MLLT10 histone lysine methyltransferase DOT1L cofactor): score 0.30; CTD; 1 papers
- BAP1 (BRCA1 associated deubiquitinase 1): score 0.30; CTD; 1 papers

Disease: Malignant Meningioma
UMLS: C0259785
